Organism: Homo sapiens
Source: Enrichr library Enrichr Users Contributed Lists 2020
Set type: gene lists contributed by users
Resource: https://maayanlab.cloud/Enrichr

Genes (27):
- CDC25C (cell division cycle 25C)
- CDKN2A (cyclin dependent kinase inhibitor 2A)
- ANAPC2 (anaphase promoting complex subunit 2)
- CDK1 (cyclin dependent kinase 1)
- CDKN1B (cyclin dependent kinase inhibitor 1B)
- GTSE1 (G2 and S-phase expressed 1)
- CCNG2 (cyclin G2)
- CCNB2 (cyclin B2)
- SKP2 (S-phase kinase associated protein 2)
- STMN1 (stathmin 1)
- CCNG1 (cyclin G1)
- SERTAD1 (SERTA domain containing 1)
- BIRC5 (baculoviral IAP repeat containing 5)
- RAD9A (RAD9 checkpoint clamp component A)
- AURKB (aurora kinase B)
- MCM3 (minichromosome maintenance complex component 3)
- CCNA2 (cyclin A2)
- CDC20 (cell division cycle 20)
- CCNF (cyclin F)
- E2F1 (E2F transcription factor 1)
- AURKA (aurora kinase A)
- CCNB1 (cyclin B1)
- CHEK2 (checkpoint kinase 2)
- GADD45A (growth arrest and DNA damage inducible alpha)
- CDKN2B (cyclin dependent kinase inhibitor 2B)
- CCNE1 (cyclin E1)
- KPNA2 (karyopherin subunit alpha 2)

Gene set: exp 18 10
